Organism: Homo sapiens
Source: Harmonizome dataset DepMap CRISPR Gene Dependency
Set type: cell line
Association: gene-cell line associations by sensitivity of cell line to gene knockdown
Measurement: relative cell proliferation

Genes (818):
IL10RB, RBCK1, SHKBP1, IL10RA, KCNJ2, PLCG2, SMIM24, POU2F2, KCNJ16, CRIP1, ACOT8, TMEM91, B4GALNT4, RAB40C, REL, SHISA3, TMEM266, ARHGAP17, MAPK3, GBP1, RTP5, DUSP9, CDKN2C, MAGT1, SWAP70,
TATDN2, OR4C13, CLNK, STK10, BLNK, GNGT2, RAB40AL, CYB561A3, GORASP2, HEMK1, PLK5, HHAT, DENND1A, ZNF629, TEX264, BLTP1, BCL2A1, JMY, WFDC5, ARL15, XPC, CD81, FAM229B, ZNF749, KLK4,
PRDM8, KRTAP10-2, CCDC116, CAPZA1, ADGRD1, RFPL3, FSTL5, IKZF3, LINS1, ACSM2A, FNIP1, INPP5E, KRT6C, ZNF497, SEMA6C, SBF2, RASGRP3, PCYOX1, SLC7A11, DENND4A, SHISAL2A, AGFG1, SFMBT1, MALT1, FGD5,
SET, MUL1, SYK, GAPVD1, HDLBP, PLEKHS1, ANKRD27, SLC1A1, CD19, SSTR5, TRIM62, SLC2A14, ZNF778, MEF2B, ULBP2, ENO3, TOB2, HSPB2, XAGE2, LEPROTL1, SELENOT, ADGRB2, LRFN3, ADCY3, IQGAP1,
SAP30L, PPP4R4, BCL6, CALR, NOD1, ZFYVE21, UPB1, TPPP, NUP62CL, JAK1, WNT2B, TMEM208, ZFAT, NPPC, SYT5, IFNA2, PSMB10, CCNI2, FCRLA, OR5K4, ZNF84, TRAF6, SYNJ2, PWWP3A, SAC3D1,
FAM186B, UBE2F, PHF11, TTPA, OR10H5, NEIL1, RBM12B, RTKN, SYDE2, PPP3R2, LPIN1, HSD3B7, MCUR1, OGFR, CDK17, RPL10L, KRTAP13-2, ABCG8, STAT3, PSMB8, OR2M7, SCN2B, OXSR1, TPRA1, MPZL2,
HDAC8, CMTR2, TMSB15A, PAX5, TLR8, POU2AF1, FBXO38, CLDN16, TRIM7, CAMK2N2, RNF151, MUC5B, UPF3B, TMEM170A, ACSL1, IFFO1, SSTR3, KRTAP3-1, EBF1, HTRA2, ITFG2, HDDC3, COL2A1, SH3KBP1, ELF1,
GCNT3, SCARB1, DMBX1, ANKRD1, PIK3CD, POU5F1, CKAP4, C5orf15, DUSP18, CAPN15, OR2T29, CHIC1, MAP7D1, STRBP, DYRK1A, TCHP, CNDP1, CHUK, IFNLR1, DIO3, TMEM107, SH3GL1, TMEM70, TCF3, KLHL17,
COQ6, TRIM41, ELOVL5, CSK, GATAD1, MAN2A1, MSL3, OLFML2A, CXCL6, UQCC6, FICD, LRP8, GPR148, DEFB124, DUOXA1, RPS6KL1, VPS13A, ADAMTS13, SREBF2, CNBP, DYNC1LI1, ASAP3, TIMP3, COL4A4, STOX1,
C10orf88, ETV2, GSTA1, DOP1B, ZNF506, SPATA3, RAB31, MIOX, SSH2, SSC4D, OTUB1, TAF11, SLC23A3, RRAS, TMEM147, PLK3, DHRS13, IFNA17, GPR52, PRDX6, OR2T12, LILRB2, PF4V1, AP2A2, SUCLG2,
ANKMY2, H4C9, TMED9, RSF1, ADRA1A, UBQLN3, PIK3R1, MMP8, PPP1R13L, CAPN10, ANKFY1, JAGN1, ZNF517, RTP2, MARCKSL1, MYD88, MAB21L4, CEP170B, SPRN, OR1J1, LIN37, OR10H1, DIPK2A, SSX3, FAM162B,
ASB7, CORO1A, ARID3A, PPM1H, MYL9, FBXW9, SRPK1, MIB2, ATRX, ACOT13, ATAT1, HSPB1, MAGEH1, MORF4L1, EIPR1, CYP11B1, TMC3, OR4K15, MIDEAS, EGR1, PDGFB, NFKB1, OR2B3, NCBP3, DBN1,
IVD, NR5A1, SPHK2, PRAMEF2, MS4A4A, PNOC, SPANXN2, GNAZ, WNT9A, STAR, FAM161B, SLC7A6, CDK15, CASP8, MRGPRX2, FDFT1, RLN1, UBE2J2, MDH2, OR10H4, MINK1, KDM6B, SVIL, SCARF2, KREMEN1,
FHIP1A, KLF6, SSH3, HOMER3, ATP6V0E2, TPSG1, CYB561D1, SRM, ARIH2, FBXL19, ATN1, TMEM198, NEB, CSF2, NAAA, CCDC74B, PLVAP, DNAH5, LIPT2, OPALIN, CLPB, GOLGA3, GNA13, ZNF230, FCHO1,
OCA2, SELENOI, FUT5, CSRNP1, WFDC10B, GOSR1, DMXL1, EIF4EBP2, FRAT2, C1QTNF9, RAB35, UBL4A, ATP2B1, SURF1, SUPT7L, GLS, RRAGD, ZNF22, SLC16A1, PLEKHA3, OR8I2, DUOX2, TMEM120B, TMEM163, DGCR6L,
OXCT1, ADORA2A, ZXDA, EMC2, SSBP4, CXCR2, TTC7A, RDH8, DAAM1, OR6B2, MOGS, FGD2, CAVIN3, C17orf107, CDC42SE2, OSTM1, DNER, PPP6R2, C16orf54, ALCAM, PET100, VDAC2, LGALS7B, SCO1, NIPAL4,
NAB1, ARHGEF17, PITPNC1, ALDH1A3, PIK3AP1, GLB1L2, PDSS2, TIMP4, MTMR12, CD4, MST1R, REG1B, YJEFN3, RALGDS, MBNL1, RTN3, PLAAT4, IKBKB, CCDC97, SHARPIN, CHRNB2, CBLL1, GLIS1, PRKCSH, CLDN3,
COX16, CCL26, RBPJ, MMP21, SPANXN5, IFITM2, SLC6A20, VPS26A, CALCR, ETS1, RDH14, PGP, COL4A6, ZC3H6, MUC1, TMEM88, SLC6A12, VRK3, WASHC2C, GNG5, PTH2, FDXACB1, NOTCH2, KCNH6, SACK1G,
MDM4, ZNF559, FZR1, MRPL13, FHOD1, FANCD2OS, TMEM11, SOWAHA, ADAMTSL2, PM20D1, CCDC167, ARMCX6, SPG11, ELAPOR1, AK2, SPRING1, NUBPL, ZIK1, FGF1, ZNF467, TCF7L1, TUFT1, TRPM4, LHFPL4, GRM2,
CFAP210, TOMM70, BNC1, RIC8B, ARSG, AKAP3, FNDC10, RBPMS2, RTL8A, SIN3B, RC3H1, PSMD5, CCDC159, PRR18, RER1, C19orf67, UBTD2, SERPINC1, ANTKMT, RNASEH2B, FXYD1, TCFL5, PRKD3, KCNT1, PLA2G6,
PTPRG, BTBD10, FBXO36, TAOK3, MMP10, OR52B6, ZNF763, ATXN2, SPOCD1, CNTNAP3B, MED25, CP, SLC44A5, LAPTM4B, PCDHGA1, GPC4, AKAP9, CHCHD3, MTA2, PPM1K, LRRC7, LRP11, PICALM, RAPGEF5, RNASEH2C,
PTOV1, JAM3, ZNF700, BBC3, IQCF6, KRTAP4-5, EMC6, NRSN2, ARMC8, SERTAD1, TIE1, OR2T35, CDRT15L2, ZNF273, PHKG2, BBS9, GZMA, PTHLH, RHPN1, SCNN1G, CD74, ZC3H7B, RLIM, BTN2A2, MR1,
OXTR, NCAN, CARS2, OR52K2, C2CD5, CIMAP1A, FAHD2B, CTSL, NLGN1, CCND3, PRKCD, ZFP57, IRF3, NCSTN, STT3B, ARPP19, TPMT, LRGUK, MMP17, SYNE3, ZNF532, FBXO46, STK4, GNA12, FLCN,
WNT11, EMSY, TNFAIP8, NXPH4, TPD52L2, SLC7A1, OR12D3, TAS2R10, CHST6, TMCC1, MRPL51, CWF19L1, SDC1, BZW1, POTEH, PDZD8, WDR20, TANC1, SNX21, EZH2, ARID1A, GOLGA6D, ERCC4, TMEM80, DXO,
DCPS, FBXO15, ANAPC13, PDXDC1, MMACHC, FOXK1, PBOV1, CLEC2A, TBXA2R, OR1N2, SLC28A1, MEIOB, KPTN, PRAMEF20, MYO3B, IGDCC4, S100G, HAVCR1, DNALI1, NPDC1, FSHR, CHID1, MICB, SLC9A9, IFI30,
SUPT20H, BRSK2, FGF23, SDHA, SURF2, DUSP14, COQ3, DSG2, USB1, UGP2, SH3BP5L, OR51Q1, CERCAM, EBI3, CD300E, RNF31, H1-7, PAG1, DNASE1L1, CSTB, HNRNPAB, ZNF20, EXOC6, KEAP1, RABIF,
GPAT2, PTRH2, DPYSL2, LAG3, TUBB2B, TCAP, CHGB, RTP1, GRIK5, IL6, KCNQ4, SCRT1, MC5R, ATAD5, GADD45B, ALDH16A1, SLC22A4, CPNE8, KIAA2013, PHETA2, NSUN6, DARS2, TENM1, ST6GALNAC4, TM7SF3,
RNASEH2A, ZMYND15, NODAL, RASSF7, ANAPC7, PEAK1, ZPLD1, CYP4F2, IGLL1, NFX1, CRAMP1, CD2BP2, LRRC8A, IL18RAP, TIMM21, TFF2, USP34, CCNC, TDRD6, CCDC85B, MXRA5, PUS1, TTC22, SMTN, RANBP3,
ARFGAP1, CAB39, DPP8, G6PD, XYLB, ATG16L2, PSPC1, PPCDC, TMEM276, ERMAP, SDHAF2, NDUFV3, DQX1, ALOX15B, TAGLN3, CST2, SLC39A2, KRTAP10-11, CEP43, ZNF221, RIMBP3, ESYT1, YTHDF2, DAOA, CITED4,
SLC25A42, TAF13, B3GALT2, CSPP1, GDF1, DCC, FCGR3A, TUFM, CEPT1, CFC1, UBALD2, ELK4, SORCS2, SLC22A6, CSDE1, PRMT2, DRC4, ZNHIT1, SYCE1, CLTA, GADD45GIP1, ANKRD40, RNFT1, GFAP, EEF1D,
KLC3, NMNAT1, SPAM1, CCDC32, HIP1, PEBP1, RNF13, PDXK, KHDRBS1, SFXN3, ZFX, STX19, SND1, KIF7, COX7A1, SPATA25, SECISBP2, DOLK, SVIP, LRRC31, RASL12, CLIC1, PPP6C, CYP26C1, MYL4,
FBXO40, GNAI2, RTN4IP1, TXNRD2, AHRR, GSDME, C3orf80, LARP1, WNT3, NDUFAF6, OTULINL, KIDINS220, TACSTD2, EDA2R, GPCPD1, ZNF808, CADPS2, ZIC5, ERF, OR3A1, MIPEP, SLC67A1, SLC68A1, RFPL2, VPS29,
IFITM5, TSC2, FKBP8, SCNN1D, GSTM5, ST3GAL2, CSPG5, ARHGAP6, COMMD2, HSD17B12, GET4, WDR37, HDAC1, OR10Q1, MECR, ACAD9, PCDHB8, DLEC1

Set: FARAGE
cell line derived from B-Cell Non-Hodgkin's Lymphoma Tumour (Cell Model Passports, SIDM00859)
Link: https://depmap.org/portal/cell_line/ACH-001498
